Organism: Homo sapiens
Source: miEAA, NPInter precursor

microRNAs (2):
- hsa-mir-107
- hsa-mir-6838

microRNA set: AC016629.8
